Organism: Homo sapiens
Source: miEAA, NPInter precursor

microRNAs (2):
- hsa-mir-6766
- hsa-mir-6838

microRNA set: CTD-2516F10.2
